Disease: Tuberculosis, Drug-Resistant
Species: Homo sapiens
Database: DisGeNET, all sources
UMLS: C0206525
Class: Disease or Syndrome

Score below 0.1, mostly text-mined (37):
RHOF, RNF34, MT1JP, NCAPG2, INHA, DST, CRK, CRP, MAPK14, SARDH, FN1, HLA-DQA1, HLA-DRB1, KCNA4, KCNA5, KCNK3, LPA, NCAM1, POLA1, ABCB1, MAPK1, PTGS2, SRL, TNF, AIMP2,
NR1I2, GRAP2, PRG4, AHSA1, SEPTIN9, FASTK, RNF19A, POLDIP2, SIT1, FOXP3, RBM45, PLF
